nucleosome
Nakaseomyces glabratus CBS 138, Gene Ontology annotations

A complex comprised of DNA wound around a multisubunit core and associated proteins, which forms the primary packing unit of DNA into higher order structures.

Identifier: GO:0000786
Parent terms: is a protein-DNA complex; part of chromatin
Aspect: cellular component
Evidence codes: IEA electronic annotation

Genes annotated directly: part of, IEA (13):
- HHF2 (histone H4)
- CAGL0M02783g
- CAGL0J10516g
- HHF1
- HTZ1 (histone H2AZ)
- CAGL0C04389g
- HHT3
- CAGL0C04411g
- HHT1 (histone H3)
- HHT2 (histone H3)
- HHF3
- CAGL0K11440g
- CSE4 (centromeric DNA-binding histone H3-like protein CSE4)
